microRNA set: Actin Filament Network Formation
Species: Homo sapiens
Database: miEAA, TAM Function precursor

microRNAs (3):
hsa-mir-34a, hsa-mir-34b, hsa-mir-34c
